# basolateral plasma membrane

Organism: Homo sapiens
Source: Harmonizome dataset GO Cellular Component Annotations 2025
Set type: cellular component
Association: gene-cellular component associations from curated gene annotations
Measurement: association by literature curation

The region of the plasma membrane that includes the basal end and sides of the cell. Often used in reference to animal polarized epithelial membranes, where the basal membrane is the part attached to the extracellular matrix, or in plant cells, where the basal membrane is defined with respect to the zygotic axis. (Gene Ontology, GO_0016323)

Genes (201):
SLC13A3, SLC16A10, PIANP, CASK, SLC22A8, ANXA2, SLC7A1, NOD1, EGFR, NKD2, SLCO4C1, SLC40A1, AQP8, AQP9, ATP7B, TGFBR3, AQP3, MPP3, ADRA2A, BEST1, GPIHBP1, SLC16A12, SLC2A1, ERBB4, C1D,
SLCO6A1, AQP7, ABCC5, CA4, CALHM1, RHBG, SLC4A4, ANXA13, SLC5A6, ABCC4, FOLR2, ATP1B3, SLC3A2, SLC12A2, PDPN, RHCG, CTNNB1, SLC16A6, TLR9, DSTYK, ABCC1, SLC19A1, CDH17, BSND, ANK2,
BEST2, SLC4A7, SLCO1B1, NDRG4, EZR, SLC39A14, ENPP1, CEACAM5, LPO, CAV1, ALPK2, SLC51B, ABCB11, CLDN19, NAIP, ANK3, KCNJ10, SLCO1B3-SLCO1B7, ATP7A, SPEF1, SLCO1B3, SLCO1C1, SLC12A6, SLC22A2, ATP6V1B1,
SLC26A7, LIN7C, ERBB2, SLC39A8, SLC29A1, SLC26A6, TFRC, SLC4A11, RAB17, PLPP3, CNNM2, MYO1A, SLC7A5, CLCNKB, SLC6A9, SCRIB, KCNJ16, SLCO1A2, ABCA8, SLC46A1, SLC29A2, TSHR, PDZD11, SLC30A1, SLC22A1,
STX4, MARVELD2, DLG1, HEPH, SLC6A6, CADM1, KCNC2, UMOD, TEK, AJAP1, SLC16A5, SLCO4A1, C5AR1, FXYD4, LIN7A, PTH1R, SLC7A7, MTTP, SLC6A12, ABCC10, MLC1, SLC16A1, ANK1, MPP2, GKN1,
LIN7B, IDE, SLC29A4, AQP10, FLOT2, B4GALT1, NUMB, ADCY8, SLCO5A1, DAAM2-AS1, TJP1, PDGFB, SLC22A3, PKD1, SLC22A9, CLDN1, LDLR, SLC4A10, SLC7A8, SLCO2A1, ABCC3, SLC14A1, SLC41A1, SLC16A8, SLC23A1,
SLC4A1, EPCAM, SLCO2B1, MYO1D, CXADR, SLC22A6, SLC4A9, SLC26A11, ERBIN, KCNJ4, NOD2, CALHM3, SLC9A4, SLC16A7, ERBB3, SLC4A5, FRMPD2, FLOT1, LRRC7, ATP1A4, CD81, ABCC6, ATP2B1, TRPC4, SLC4A2,
SLC10A1, SLC16A3, SLC31A1, NEDD9, TGFA, SLC38A1, SLC39A5, SLC47A1, MINDY4, SLC43A2, EPB41, SLC22A7, CD44, SLC43A3, SLCO3A1, SLC9A1, VSIG1, CLCN2, STX2, AURKA, SLC26A1, SLC26A5, KCNQ1, SLC51A, AQP4,
SLC6A13

Link: http://amigo.geneontology.org/amigo/term/GO:0016323
